Relations of Homo sapiens DLGAP1-AS2 in curated interaction databases, through Pathway Commons

DLGAP1-AS2 interacts with APP (BioGRID) [PMID 21832049]; CPSF2 (BioGRID) [PMID 36376892]; CSTF3 (BioGRID) [PMID 36376892]; ELOA (BioGRID) [PMID 36376892]; TRIM21 (BioGRID) [PMID 36376892].